NONHSAG033979
Homo sapiens, miEAA, NPInter mature

microRNAs (4):
hsa-miR-1271-3p, hsa-miR-136-3p, hsa-miR-182-3p, hsa-miR-96-5p
